microRNA set: replication fork reversal (GO:0071932)
Species: Mus musculus
Database: miEAA, GO Annotations indirect mature

microRNAs (2):
- mmu-miR-7a-5p
- mmu-miR-9-5p
